Organism: Homo sapiens
Source: TFLink, small- and large-scale evidence (part 2 of 2)

Targets, continued:
MTLN, MTMR12, MTMR14, MTMR9, MTOR, MTPAP, MTR, MTRF1, MTRR, MTSS1, MTTP, MTUS2, MTX2, MUC2, MUC22, MUC5B, MUS81, MX1, MX2, MYADM, MYBBP1A, MYEF2, MYG1, MYH9, MYL12A,
MYL12B, MYL5, MYL6B, MYNN, MYO10, MYO18A, MYO18B, MYO1B, MYO1C, MYO5A, MYO6, MYO9B, MYOCOS, MYOF, MYORG, N4BP2L1, N4BP2L2, N4BP3, NAA16, NAA30, NAA35, NAA38, NAA40, NAA50, NAA60,
NAAA, NAALADL2, NACA, NACA2, NADK2, NADSYN1, NAGPA, NAIF1, NALF2, NAMPT, NANOS3, NANS, NAP1L1, NAPG, NARS1, NAT10, NAV3, NBEA, NBN, NBPF1, NBPF12, NBPF19, NCALD, NCAPD2, NCAPG2,
NCAPH2, NCBP2, NCBP2AS2, NCDN, NCK1, NCOA2, NCOA3, NCOR1, NCR3LG1, NCSTN, NDC1, NDFIP2, NDRG1, NDUFA10, NDUFA11, NDUFA13, NDUFA5, NDUFA8, NDUFAB1, NDUFAF1, NDUFAF6, NDUFB10, NDUFB11, NDUFB3, NDUFB6,
NDUFB7, NDUFC1, NDUFC2, NDUFC2-KCTD14, NDUFS1, NDUFS2, NDUFS3, NDUFS7, NDUFV3, NECAP1, NECAP2, NECTIN1, NECTIN2, NEDD4, NEDD4L, NEDD8, NEDD8-MDP1, NEIL1, NEK11, NEK5, NELFA, NELFB, NELFCD, NELFE, NELL2,
NEMF, NEO1, NES, NEURL1, NEURL2, NEUROD1, NEUROD4, NF2, NFAT5, NFATC2, NFATC4, NFE2L2, NFIB, NFKBIA, NFKBIB, NFKBID, NFKBIZ, NFX1, NFYB, NGDN, NGLY1, NGRN, NHLRC3, NIBAN2, NIF3L1,
NIFK, NIN, NINL, NIP7, NIPAL2, NIPBL, NIPSNAP3A, NKIRAS1, NLK, NMBR, NMD3, NME1, NME2, NME6, NME7, NME9, NMRAL1, NMT1, NOB1, NOCT, NOL10, NOL11, NOL12, NOL4L, NOL8,
NOLC1, NOM1, NOP16, NOP2, NOSIP, NOTCH2, NOTCH2NLA, NOX5, NOXA1, NPAT, NPC1, NPC2, NPDC1, NPEPL1, NPHP3, NPL, NPM3, NPSR1, NPW, NQO1, NQO2, NR1H2, NR1H3, NR2C1, NR2C2,
NR2E3, NR2F2, NR4A1, NR6A1, NRAS, NRBP2, NRG4, NRP1, NRTN, NSA2, NSD1, NSFL1C, NSL1, NSMCE1, NSMCE2, NSRP1, NSUN2, NSUN4, NSUN5, NT5C, NT5C3A, NT5DC1, NTAN1, NTAQ1, NTF3,
NTHL1, NTMT1, NTSR1, NUBP2, NUBPL, NUDC, NUDCD1, NUDCD3, NUDT4, NUDT4B, NUDT7, NUDT8, NUF2, NUMA1, NUMB, NUP107, NUP133, NUP155, NUP188, NUP205, NUP210, NUP214, NUP37, NUP42, NUP43,
NUP54, NUP58, NUP62, NUP85, NUTF2, NXF1, NXT1, NYAP1, OAS3, OASL, OAZ2, OAZ3, OCEL1, OCIAD1, OCLN, ODC1, ODR4, OGFOD3, OGT, OLFML3, OPA1, OPN1LW, OPN3, OPRM1, OPTN,
OR1F1, OR4S1, OR6V1, ORAI3, ORC3, ORMDL2, OSBP2, OSBPL10, OSBPL7, OSBPL8, OSGEP, OSGIN1, OSMR, OSR2, OTUD5, OTUD6B, OTUD7B, OTULIN, OVOL2, OVOL3, OXA1L, OXCT1, OXLD1, OXNAD1, OXR1,
OXSM, OXSR1, P2RY1, P4HA2, P4HA3, PA2G4, PAAF1, PAAT, PABPC4, PACS1, PACSIN2, PAF1, PAFAH1B3, PAFAH2, PAIP1, PAIP2, PAK1IP1, PALB2, PALM2AKAP2, PAM16, PAN2, PAN3, PANK2, PAQR4, PAQR9,
PARD3B, PARD6B, PARK7, PARL, PARN, PARP2, PARP4, PARP6, PARP8, PASK, PATZ1, PAWR, PBDC1, PC, PCBD1, PCBD2, PCBP2, PCCA, PCCB, PCDH8, PCDHAC2, PCDHGC3, PCED1B, PCGF2, PCGF6,
PCID2, PCIF1, PCLAF, PCM1, PCMTD2, PCNP, PCNX1, PCNX4, PCTP, PCYT1A, PDAP1, PDCD10, PDCD11, PDCD1LG2, PDCD2, PDCD6, PDCD6IP, PDE11A, PDE12, PDE4C, PDE4D, PDE6D, PDE7B, PDE8A, PDE8B,
PDGFB, PDIA4, PDIA5, PDIA6, PDPK1, PDS5A, PDXDC1, PDZD9, PEAK1, PECR, PEF1, PEG10, PEMT, PES1, PET100, PET117, PEX11A, PEX11B, PEX14, PEX2, PEX39, PFAS, PFDN5, PFKFB2, PFKFB3,
PFKM, PFN2, PFN4, PGAP4, PGBD2, PGBD3, PGBD4, PGF, PGK1, PGLYRP2, PGR, PGRMC1, PGRMC2, PGS1, PHACTR4, PHB2, PHF12, PHF14, PHF19, PHF21A, PHF23, PHLDA1, PHLDB1, PHOSPHO1, PHOSPHO2,
PHOX2A, PHPT1, PHTF1, PHTF2, PHYH, PHYKPL, PI3, PI4KA, PI4KB, PIANP, PIAS4, PIBF1, PIDD1, PIERCE2, PIGC, PIGF, PIGH, PIGM, PIGO, PIGT, PIGV, PIK3AP1, PIK3CB, PIP4P1, PIP4P2,
PIP5K1A, PIP5KL1, PIPOX, PISD, PITHD1, PITPNC1, PITPNM1, PITPNM3, PITRM1, PIWIL2, PKD1, PKHD1L1, PKIG, PKM, PKMYT1, PKN3, PKNOX1, PKP1, PKP2, PLA1A, PLA2G15, PLA2G4C, PLA2G6, PLA2R1, PLAAT4,
PLAC8, PLAGL2, PLAU, PLAUR, PLCB4, PLCD1, PLCD4, PLCE1, PLCG1, PLCH1, PLCXD2, PLCXD3, PLD1, PLEC, PLEK2, PLEKHA4, PLEKHA6, PLEKHA8, PLEKHB1, PLEKHB2, PLEKHF2, PLEKHG2, PLEKHM3, PLGRKT, PLK2,
PLK4, PLOD2, PLPP6, PLS1, PLSCR4, PLXDC1, PLXNC1, PMEL, PMM2, PMPCB, PNKD, PNMA1, PNN, PNPLA7, PNPLA8, PNPO, POC1B, POC5, POFUT1, POFUT2, POFUT3, POLA2, POLDIP2, POLE, POLE2,
POLE3, POLG2, POLH, POLN, POLR1F, POLR1G, POLR2K, POLR3A, POLR3B, POLR3C, POLR3E, POLR3F, POLR3G, POLR3GL, POLR3K, POM121C, POM121L2, POMP, POMT2, POP1, POP5, POP7, POR, POT1, PPARG,
PPCDC, PPCS, PPEF1, PPFIA1, PPFIA2, PPFIA3, PPHLN1, PPID, PPIE, PPIG, PPIH, PPIL2, PPIL3, PPIL4, PPIP5K2, PPL, PPM1A, PPM1D, PPM1H, PPM1L, PPME1, PPP1R11, PPP1R12A, PPP1R12B, PPP1R13L,
PPP1R14B, PPP1R18, PPP1R1B, PPP1R1C, PPP1R2, PPP1R37, PPP1R3D, PPP1R7, PPP1R9B, PPP2CA, PPP2R3C, PPP2R5B, PPP2R5E, PPP3CA, PPP3R1, PPP4R3A, PPP6C, PPP6R1, PPP6R3, PPRC1, PRADC1, PRAME, PRCC, PRDM1, PRDM15,
PRDX4, PRDX5, PRDX6, PRELID3B, PREP, PREPL, PREX1, PRICKLE1, PRICKLE2, PRKAA1, PRKAB1, PRKAB2, PRKAG1, PRKAG2, PRKAR1A, PRKAR1B, PRKCA, PRKCE, PRKCH, PRKCI, PRKD2, PRKDC, PRKRIP1, PRLR, PRMT3,
PRMT7, PRMT9, PROB1, PROC, PROCA1, PROM2, PRORP, PROS1, PROSER1, PRP4K, PRPF18, PRPF19, PRPF3, PRPF31, PRPF40A, PRPF40B, PRPF6, PRPS1, PRPSAP1, PRR11, PRR15, PRR15L, PRR27, PRR29, PRR7,
PRRC2A, PRRG2, PRRX1, PRSS22, PRSS48, PRTG, PRUNE2, PRXL2A, PRXL2C, PSAT1, PSCA, PSMA4, PSMA5, PSMA6, PSMB1, PSMB4, PSMB5, PSMB7, PSMB9, PSMC1, PSMC2, PSMC4, PSMC5, PSMD12, PSMD14,
PSMD3, PSMD4, PSMD5, PSMD7, PSMD8, PSME3, PSMF1, PSMG1, PSMG2, PSMG3, PSORS1C2, PSRC1, PSTK, PTBP3, PTCD1, PTCH1, PTDSS1, PTEN, PTER, PTGES3, PTGES3L, PTGFRN, PTGR1, PTGR2, PTGS2,
PTH2R, PTK2, PTK2B, PTP4A1, PTPA, PTPN1, PTPN11, PTPN22, PTPRB, PTPRE, PTPRG, PTPRH, PTRH2, PUF60, PUM2, PURA, PUS7L, PVR, PWP1, PWWP3A, PXMP2, PXT1, PYGO2, QNG1, QPCT,
QPCTL, QSOX1, QTGAL, QTRT2, R3HDM1, RAB11A, RAB11FIP1, RAB11FIP3, RAB13, RAB14, RAB17, RAB18, RAB19, RAB21, RAB22A, RAB27B, RAB2B, RAB30, RAB33B, RAB35, RAB36, RAB3D, RAB3GAP2, RAB40C, RAB5B,
RAB5C, RAB6C, RAB8A, RABEP1, RABEP2, RABGAP1, RABGAP1L, RABGEF1, RABGGTA, RAC1, RAC3, RACK1, RAD1, RAD17, RAD18, RAD21, RAD23A, RAD23B, RAD50, RAD51, RAD51AP1, RAD51B, RAD51C, RAD54B, RAD9A,
RAD9B, RADIL, RAET1E, RAF1, RALBP1, RALGAPB, RALYL, RANBP1, RANBP10, RANBP17, RANBP9, RAPGEF3, RAPGEF6, RARS1, RARS2, RASA1, RASA2, RASAL2, RASAL3, RASEF, RASGEF1B, RASGRF1, RASGRP2, RASSF3, RASSF4,
RASSF9, RB1, RB1CC1, RBBP5, RBBP9, RBIS, RBKS, RBM10, RBM12B, RBM14, RBM15, RBM17, RBM19, RBM22, RBM24, RBM25, RBM27, RBM28, RBM34, RBM39, RBM42, RBM45, RBM47, RBM4B, RBMS3,
RBPJ, RBSN, RCAN1, RCBTB1, RCC1L, RCC2, RCE1, RCHY1, RDH12, RDH5, RECK, RECQL5, REDIC1, REEP3, REEP5, REG4, REPIN1, REPS1, REPS2, RERE, RERG, RETNLB, RETREG2, REV1, REXO4,
REXO5, RFC2, RFC3, RFC5, RFK, RFLNA, RFPL2, RFWD3, RFX5, RFXANK, RGL2, RGMB, RGS1, RGS10, RGS20, RGS22, RGS5, RGS9, RHCG, RHOBTB2, RHOBTB3, RHOT2, RIC3, RICTOR, RIDA,
RIF1, RILPL2, RIN1, RINL, RIOK1, RIOK2, RIOX2, RIPK1, RIPOR3, RIT1, RMDN1, RMND1, RMND5B, RNASE4, RNASEK, RNASEK-C17orf49, RNF10, RNF111, RNF115, RNF121, RNF13, RNF130, RNF139, RNF14, RNF149,
RNF167, RNF169, RNF17, RNF181, RNF185, RNF19A, RNF20, RNF212, RNF216, RNF217, RNF24, RNF25, RNF31, RNF34, RNF39, RNF43, RNF44, RNFT1, RNFT2, RNH1, RNLS, RNMT, RNPEP, RNPS1, RO60,
ROBO3, ROCK2, ROM1, ROPN1L, ROR2, RP9, RPA1, RPA3, RPAP1, RPF2, RPGRIP1, RPL10, RPL11, RPL12, RPL15, RPL18, RPL22L1, RPL23A, RPL24, RPL26, RPL26L1, RPL27A, RPL29, RPL30, RPL31,
RPL32, RPL35, RPL35A, RPL37, RPL37A, RPL6, RPL7L1, RPL8, RPL9, RPLP0, RPLP2, RPN1, RPRD2, RPS11, RPS12, RPS13, RPS14, RPS15, RPS15A, RPS16, RPS19, RPS20, RPS26, RPS27, RPS27L,
RPS29, RPS5, RPS6, RPS6KA1, RPS6KA2, RPS6KB1, RPS6KB2, RPS6KL1, RPS7, RPS9, RPSA, RPTOR, RPUSD3, RRBP1, RRM2B, RRP1, RRP12, RRP15, RRP1B, RRS1, RSAD1, RSBN1, RSF1, RSL1D1, RSL24D1,
RSPH14, RSPO2, RSRP1, RSU1, RTBDN, RTEL1, RTEL1-TNFRSF6B, RTF2, RTKN2, RTL10, RTL8B, RTN4, RUBCN, RUBCNL, RUFY1, RUNDC1, RUNX1T1, RUSC1, RUSF1, RUVBL1, RWDD1, RXFP3, RXYLT1, RYR3, S100A10,
S100A11, S100A12, S100A16, S100A6, S100PBP, SAAL1, SACK1A, SACK1B, SACK1H, SAE1, SAMD10, SAMD14, SAMD4A, SAMD8, SAMM50, SAMTOR, SAP18, SAP30BP, SAPCD2, SAR1A, SAR1B, SARNP, SART3, SAXO4, SAYSD1,
SBNO1, SCAF11, SCAF8, SCAMP1, SCAMP2, SCAMP5, SCAND1, SCAPER, SCARB1, SCARB2, SCD, SCFD1, SCIN, SCN7A, SCN8A, SCNM1, SCNN1A, SCNN1B, SCO1, SCP2, SCUBE2, SCYL3, SDC2, SDHAF1, SDHAF3,
SDR39U1, SEC11A, SEC13, SEC14L1, SEC14L5, SEC16A, SEC16B, SEC22B, SEC23A, SEC23B, SEC23IP, SEC24A, SEC24C, SEC31A, SEC61B, SEC62, SEC63, SECISBP2, SECISBP2L, SEL1L2, SELENOH, SEMA3A, SEMA3F, SEMA4D, SEMA5A,
SEMA6A, SEMA6C, SENP1, SENP7, SEPTIN2, SEPTIN9, SERBP1, SERINC5, SERP1, SERPINA6, SERPINB5, SERPINB8, SERPINI1, SESN1, SETD1A, SETD3, SETD4, SETD5, SETD9, SETDB1, SETMAR, SETX, SF1, SF3A1, SF3A3,
SF3B2, SF3B4, SF3B6, SFI1, SFMBT1, SFSWAP, SFT2D2, SFTPB, SFXN1, SFXN5, SGK3, SGMS1, SGO2, SGPP1, SGPP2, SGSM3, SH2B1, SH2D6, SH3BP4, SH3BP5, SH3BP5L, SH3GL3, SH3TC1, SH3TC2, SH3YL1,
SHANK2, SHARPIN, SHB, SHC1, SHC3, SHH, SHISA5, SHKBP1, SHMT1, SHPK, SHQ1, SHTN1, SIKE1, SIL1, SIN3A, SIPA1L1, SIRPA, SIRT2, SIRT4, SIRT6, SKA2, SKA3, SKIC2, SKIL, SKOR1,
SKP2, SLAMF7, SLBP, SLC11A2, SLC12A5, SLC12A8, SLC12A9, SLC14A1, SLC14A2, SLC15A3, SLC15A4, SLC16A1, SLC16A5, SLC16A6, SLC16A7, SLC17A8, SLC19A1, SLC1A3, SLC1A5, SLC20A2, SLC22A15, SLC22A2, SLC22A23, SLC22A4, SLC22A5,
SLC22A7, SLC24A1, SLC25A11, SLC25A15, SLC25A24, SLC25A25, SLC25A28, SLC25A30, SLC25A33, SLC25A36, SLC25A4, SLC25A40, SLC25A53, SLC25A6, SLC26A11, SLC26A5, SLC27A2, SLC27A4, SLC27A5, SLC27A6, SLC29A2, SLC30A7, SLC31A1, SLC33A1, SLC34A3,
SLC35A1, SLC35A3, SLC35A4, SLC35B1, SLC35C1, SLC35D2, SLC35E1, SLC35E3, SLC36A1, SLC37A1, SLC37A3, SLC38A1, SLC38A6, SLC39A1, SLC39A11, SLC39A13, SLC39A3, SLC39A5, SLC39A6, SLC39A9, SLC41A1, SLC41A2, SLC44A1, SLC44A2, SLC45A3,
SLC46A1, SLC46A2, SLC47A2, SLC48A1, SLC49A4, SLC4A1AP, SLC4A7, SLC50A1, SLC5A6, SLC60A1, SLC60A2, SLC61A1, SLC66A1, SLC68A1, SLC6A14, SLC6A16, SLC6A19, SLC75A1, SLC7A5, SLC7A6OS, SLC7A7, SLC7A8, SLC7A9, SLC8B1, SLC9A1,
SLC9A8, SLCO2B1, SLCO5A1, SLF2, SLFN13, SLIRP, SLK, SLTM, SLX4IP, SLX9, SMAD5, SMAP2, SMARCA2, SMARCA4, SMARCAD1, SMARCAL1, SMARCC2, SMARCD1, SMARCD2, SMC2, SMC6, SMCR8, SMG5, SMG7, SMG8,
SMIM14, SMIM19, SMIM20, SMIM26, SMIM35, SMIM36, SMIM7, SMIM8, SMNDC1, SMPD3, SMTN, SMURF1, SMURF2, SMYD4, SNAI1, SNAP23, SNAP29, SNAP47, SNAPIN, SNED1, SNF8, SNRNP200, SNRNP25, SNRNP27, SNRNP35,
SNRNP70, SNRPA1, SNRPB, SNRPB2, SNRPC, SNRPD2, SNRPD3, SNRPE, SNRPF, SNTB1, SNTB2, SNTG1, SNTG2, SNU13, SNX1, SNX11, SNX12, SNX15, SNX21, SNX4, SNX5, SNX6, SNX7, SNX8, SOAT1,
SOCS4, SOCS5, SOCS7, SOD2, SORBS1, SORCS2, SORT1, SOX13, SOX6, SP100, SP110, SP140, SP2, SP5, SPACA5, SPACA6, SPACA7, SPAG1, SPAG17, SPAG8, SPART, SPAST, SPATA13, SPATA17, SPATA2,
SPATA24, SPATA33, SPATA7, SPATA8, SPATA9, SPATS2, SPC24, SPC25, SPCS2, SPDL1, SPECC1, SPECC1L, SPEF2, SPG7, SPHK2, SPICE1, SPIN1, SPIN3, SPINK4, SPINT2, SPIRE2, SPOCK2, SPOP, SPOPL, SPOUT1,
SPPL2A, SPRED2, SPRING, SPRR1B, SPRTN, SPRYD3, SPRYD4, SPRYD7, SPSB3, SPTAN1, SPTB, SPTBN2, SPTBN4, SPTSSB, SQLE, SQOR, SQSTM1, SRA1, SRCAP, SRD5A1, SREBF1, SREBF2, SREK1IP1, SRFBP1, SRGAP1,
SRGAP3, SRP14, SRP19, SRP54, SRP72, SRPK1, SRPK2, SRPRB, SRRM2, SRRM3, SRRM5, SRRT, SRSF1, SRSF11, SRSF2, SRSF5, SRSF7, SSBP1, SSBP2, ST20, ST3GAL1, ST3GAL2, ST3GAL6, ST6GALNAC4, ST6GALNAC6,
ST7L, STAC, STAC3, STAM2, STARD10, STARD5, STAT2, STAT3, STAT4, STAU2, STEAP1B, STEAP3, STEAP4, STIP1, STK10, STK11IP, STK17B, STK36, STK38, STK4, STKLD1, STMN3, STMP1, STOML2, STON1,
STRA6, STRADA, STRN, STRN4, STS, STT3B, STX16, STX16-NPEPL1, STX17, STX18, STX3, STX4, STX8, STXBP1, STXBP4, STXBP5, STYXL1, STYXL2, SUCLA2, SUCLG2, SUCO, SUDS3, SUFU, SUGCT, SUGP1,
SUGT1, SULF2, SULT1A1, SULT6B1, SUMF1, SUMO4, SUN1, SUOX, SUPT3H, SUPT4H1, SUPT5H, SUPT7L, SUPV3L1, SUSD2, SUV39H1, SUV39H2, SVOP, SWI5, SWT1, SYBU, SYCP2, SYMPK, SYN1, SYN3, SYNE1,
SYNE2, SYNGR2, SYNJ2BP, SYNJ2BP-COX16, SYNPR, SYNRG, SYP, SYPL1, SYT1, SYT17, SYT7, SYTL1, SYTL2, SZT2, TAB2, TAB3, TACO1, TADA1, TADA3, TAF1, TAF13, TAF1D, TAF3, TAF4, TAF7,
TAF9, TAL2, TAMM41, TANGO6, TANK, TAOK1, TAP1, TARS2, TAS2R1, TASOR2, TATDN2, TATDN3, TBATA, TBC1D12, TBC1D15, TBC1D17, TBC1D19, TBC1D23, TBC1D30, TBC1D31, TBC1D5, TBC1D8, TBC1D9, TBC1D9B, TBCC,
TBCE, TBK1, TBL1X, TBL3, TBP, TBPL1, TBX18, TBX4, TCAF1, TCEA2, TCF7L1, TCHP, TCIM, TCL1B, TCP1, TCP11L2, TCTN1, TCTN3, TDG, TDP1, TDP2, TDRD5, TDRD7, TDRD9, TDRKH,
TEAD4, TEC, TECPR1, TECPR2, TEFM, TEN1, TENM4, TENT2, TENT5A, TEP1, TERF2IP, TESMIN, TESPA1, TEX14, TEX2, TEX22, TEX26, TEX36, TEX48, TF, TFAP2A, TFAP4, TFB2M, TFF3, TFIP11,
TFPT, TFR2, TGFB2, TGFBRAP1, TGIF1, TGOLN2, TGS1, THADA, THAP1, THAP10, THAP12, THAP2, THAP4, THAP5, THAP6, THAP8, THBS2, THEM4, THEM6, THNSL1, THNSL2, THOC2, THOC5, THOC7, THOP1,
THPO, THRB, THSD4, THTPA, THUMPD1, THUMPD3, TICAM2, TIGAR, TIGD4, TIMM29, TIMM9, TINF2, TIPARP, TIPE3, TIPIN, TIPRL, TIRAP, TJP2, TKFC, TLCD1, TLCD3B, TLE5, TLK2, TLNRD1, TLR1,
TM2D3, TM7SF2, TM9SF1, TM9SF2, TMA7, TMBIM1, TMBIM4, TMBIM6, TMC1, TMC5, TMC7, TMCC2, TMED10, TMED7, TMED9, TMEM106A, TMEM109, TMEM11, TMEM121, TMEM125, TMEM126A, TMEM127, TMEM128, TMEM130, TMEM131,
TMEM131L, TMEM138, TMEM14A, TMEM14B, TMEM150A, TMEM160, TMEM163, TMEM164, TMEM167B, TMEM170A, TMEM179B, TMEM18, TMEM183A, TMEM184A, TMEM184B, TMEM186, TMEM198, TMEM210, TMEM216, TMEM219, TMEM220, TMEM233, TMEM242, TMEM248, TMEM253,
TMEM258, TMEM259, TMEM260, TMEM268, TMEM270, TMEM33, TMEM37, TMEM38A, TMEM39A, TMEM39B, TMEM41A, TMEM42, TMEM43, TMEM44, TMEM53, TMEM60, TMEM63A, TMEM64, TMEM65, TMEM67, TMEM68, TMEM70, TMEM78, TMEM79, TMEM87A,
TMEM87B, TMEM9, TMEM9B, TMIGD3, TMLHE, TMOD2, TMOD3, TMPRSS2, TMPRSS6, TMT1B, TMTC2, TMTC3, TNC, TNFAIP1, TNFAIP8, TNFRSF10B, TNFSF11, TNFSF13B, TNIP2, TNIP3, TNK2, TNKS2, TNNC2, TNNT1, TNPO1,
TNPO2, TNPO3, TNRC6A, TNRC6C, TNS3, TNXB, TOB1, TOB2, TOGARAM1, TOMM20L, TOMM22, TOMM5, TOMM6, TOP2B, TOP3A, TOP3B, TOP6BL, TOR1A, TOR1AIP1, TOR2A, TOR3A, TOX, TOX4, TP53BP2, TP53I13,
TPD52, TPD52L1, TPD52L2, TPH2, TPK1, TPM3, TPPP, TPR, TPRKB, TPRN, TPT1, TPTE, TRA2B, TRADD, TRAF1, TRAF2, TRAF3, TRAF4, TRAF5, TRAIP, TRAJ17, TRAK1, TRAM1, TRAM1L1, TRAPPC1,
TRAPPC12, TRAPPC5, TRAPPC9, TRAV26-1, TRAV8-3, TRBV10-1, TRBV19, TRBV4-1, TRBV5-7, TRBV7-1, TRDMT1, TREML1, TRERF1, TRHDE, TRIB1, TRIB3, TRIM11, TRIM13, TRIM25, TRIM26, TRIM3, TRIM33, TRIM35, TRIM37, TRIM41,
TRIM45, TRIM46, TRIM52, TRIM59, TRIM65, TRIO, TRIP10, TRIP11, TRIP12, TRIP4, TRIQK, TRMO, TRMT1, TRMT10A, TRMT10C, TRMT11, TRMT112, TRMT1L, TRMT2A, TRMT5, TRMU, TRNAU1AP, TRNT1, TROAP, TRPC4AP,
TRPC7, TRPM1, TRPM3, TRPM4, TRUB1, TRUB2, TSACC, TSC1, TSC2, TSC22D1, TSC22D3, TSC22D4, TSEN15, TSEN2, TSEN54, TSGA10, TSKU, TSLIG3A, TSLIG3B, TSLIG3C, TSN, TSNARE1, TSNAX, TSNAX-DISC1, TSNAXIP1,
TSPAN1, TSPAN13, TSPAN2, TSPAN3, TSPAN4, TSPYL2, TSSK6, TSTD1, TTC14, TTC19, TTC23, TTC23L, TTC32, TTC39A, TTC4, TTC7A, TTC7B, TTC9C, TTF1, TTF2, TTI2, TTL, TTLL12, TTLL13, TTLL5,
TTLL9, TTPAL, TUBA1B, TUBB3, TUBD1, TUBGCP2, TUBGCP4, TUFM, TULP3, TUSC1, TUSC3, TUT1, TVP23A, TVP23B, TVP23C, TWNK, TXLNG, TXN, TXNDC11, TXNDC12, TXNDC15, TXNDC17, TXNDC9, TXNIP, TXNL1,
TXNL4B, TYRO3, TYW1B, TYW3, TZMP1, U2AF2, U2SURP, UACA, UBA1, UBA52, UBA6, UBA7, UBALD1, UBAP1L, UBAP2L, UBASH3B, UBB, UBC, UBD, UBE2D2, UBE2D3, UBE2E1, UBE2E2, UBE2H, UBE2K,
UBE2L3, UBE2Q1, UBE2T, UBE2V1, UBE2V2, UBE2Z, UBE3B, UBE3D, UBE4A, UBFD1, UBL7, UBLCP1, UBOX5, UBQLN1, UBR1, UBR4, UBR7, UBTF, UBXN1, UBXN2B, UBXN4, UCHL5, UEVLD, UFC1, UFD1,
UGDH, UGGT1, UGT3A2, UHMK1, UIMC1, ULK2, ULK3, UMAD1, UMPS, UNC13A, UNC45A, UNC50, UNC93B1, UNK, UNKL, UPB1, UPF1, UQCC1, UQCC2, UQCC3, UQCC6, UQCR10, UQCRB, UQCRC2, UQCRH,
URM1, UROS, USB1, USE1, USHBP1, USP2, USP20, USP28, USP3, USP30, USP31, USP32, USP34, USP36, USP38, USP39, USP4, USP40, USP42, USP43, USP45, USP49, USP8, USP9X, USPL1,
UTP11, UTP18, UTP25, UTP4, UVRAG, UXS1, UXT, VAMP2, VAMP4, VAMP5, VAMP7, VANGL1, VARS1, VARS2, VAV3, VBP1, VCP, VCPIP1, VCPKMT, VDAC1, VDAC2, VEPH1, VGLL3, VGLL4, VHL,
VIPAS39, VIRMA, VKORC1, VMA12, VMAC, VMP1, VPREB3, VPS11, VPS13A, VPS13B, VPS13C, VPS25, VPS26A, VPS26C, VPS28, VPS29, VPS33A, VPS33B, VPS35L, VPS36, VPS37B, VPS37C, VPS37D, VPS45, VPS4B,
VPS51, VPS72, VPS8, VPS9D1, VRK1, VRK3, VRTN, VSIG10, VTA1, VTI1A, VWA7, WARS1, WARS2, WASF1, WASHC3, WASHC4, WASHC5, WBP2, WBP4, WDCP, WDFY2, WDHD1, WDPCP, WDR1, WDR11,
WDR13, WDR24, WDR25, WDR27, WDR31, WDR33, WDR37, WDR4, WDR43, WDR45, WDR45B, WDR47, WDR49, WDR53, WDR54, WDR55, WDR59, WDR5B, WDR6, WDR62, WDR7, WDR72, WDR73, WDR74, WDR77,
WDR82, WDR89, WDR93, WFDC5, WIPI1, WIPI2, WNT16, WNT5A, WRAP53, WSB2, WTAP, WWC1, WWOX, WWP1, WWTR1, XAB2, XKR9, XPA, XPC, XPNPEP1, XPO1, XPO4, XPO5, XPO6, XPOT,
XRCC2, XRCC6, XRN1, XRRA1, XTBD1, XXYLT1, XYLB, YAF2, YARS1, YBEY, YES1, YIF1A, YIPF1, YIPF2, YIPF5, YIPF7, YJU2, YJU2B, YKT6, YME1L1, YOD1, YPEL3, YTHDF2, YWHAB, YWHAE,
YWHAZ, YY1AP1, ZBED11, ZBED8, ZBED8L, ZBTB17, ZBTB21, ZBTB24, ZBTB26, ZBTB3, ZBTB32, ZBTB34, ZBTB35, ZBTB37, ZBTB41, ZBTB45, ZBTB7A, ZC3H10, ZC3H12A, ZC3H14, ZC3H15, ZC3H3, ZC3H6, ZC3H7A, ZC3HAV1,
ZC3HC1, ZCCHC10, ZCCHC14, ZCCHC2, ZCCHC4, ZCCHC7, ZCCHC8, ZCRB1, ZCWPW2, ZDHHC12, ZDHHC23, ZDHHC6, ZEB1, ZFAND2A, ZFAND3, ZFAT, ZFC3H1, ZFHX2, ZFP14, ZFP36L1, ZFP37, ZFP62, ZFP64, ZFP90, ZFR,
ZFTRAF1, ZFYVE19, ZFYVE27, ZFYVE28, ZFYVE9, ZG16B, ZHX1, ZHX3, ZKSCAN1, ZKSCAN2, ZKSCAN5, ZKSCAN8, ZMAT3, ZMAT5, ZMPSTE24, ZMYM2, ZMYM5, ZMYND12, ZMYND8, ZNF101, ZNF107, ZNF112, ZNF114, ZNF117, ZNF12,
ZNF136, ZNF138, ZNF140, ZNF146, ZNF155, ZNF16, ZNF165, ZNF169, ZNF17, ZNF174, ZNF175, ZNF18, ZNF180, ZNF182, ZNF184, ZNF185, ZNF19, ZNF197, ZNF2, ZNF200, ZNF205, ZNF207, ZNF212, ZNF213, ZNF217,
ZNF219, ZNF221, ZNF224, ZNF23, ZNF233, ZNF236, ZNF250, ZNF263, ZNF273, ZNF276, ZNF277, ZNF281, ZNF282, ZNF286A, ZNF292, ZNF3, ZNF304, ZNF319, ZNF320, ZNF321P, ZNF331, ZNF335, ZNF33B, ZNF34, ZNF354B,
ZNF354C, ZNF367, ZNF384, ZNF385A, ZNF391, ZNF394, ZNF398, ZNF404, ZNF408, ZNF410, ZNF414, ZNF416, ZNF419, ZNF425, ZNF431, ZNF44, ZNF446, ZNF461, ZNF473, ZNF485, ZNF490, ZNF500, ZNF506, ZNF510, ZNF511,
ZNF511-PRAP1, ZNF512, ZNF514, ZNF516, ZNF517, ZNF528, ZNF529, ZNF543, ZNF546, ZNF549, ZNF551, ZNF557, ZNF563, ZNF564, ZNF565, ZNF568, ZNF569, ZNF570, ZNF572, ZNF573, ZNF574, ZNF576, ZNF579, ZNF580, ZNF581,
ZNF584, ZNF589, ZNF594, ZNF596, ZNF597, ZNF598, ZNF600, ZNF609, ZNF611, ZNF614, ZNF622, ZNF623, ZNF627, ZNF629, ZNF641, ZNF646, ZNF653, ZNF654, ZNF655, ZNF668, ZNF669, ZNF670, ZNF670-ZNF695, ZNF674, ZNF681,
ZNF687, ZNF689, ZNF692, ZNF697, ZNF7, ZNF701, ZNF707, ZNF708, ZNF709, ZNF710, ZNF714, ZNF717, ZNF718, ZNF721, ZNF729, ZNF736, ZNF74, ZNF740, ZNF747, ZNF76, ZNF765, ZNF768, ZNF774, ZNF775, ZNF778,
ZNF780A, ZNF786, ZNF787, ZNF790, ZNF791, ZNF8, ZNF800, ZNF804B, ZNF816, ZNF821, ZNF827, ZNF83, ZNF839, ZNF84, ZNF843, ZNF860, ZNF862, ZNF865, ZNF879, ZNFX1, ZNHIT2, ZNHIT6, ZNRD2, ZNRF1, ZP2,
ZP3, ZRANB3, ZSCAN16, ZSCAN18, ZSCAN21, ZSCAN25, ZSCAN26, ZSCAN29, ZSCAN30, ZSCAN32, ZSCAN9, ZSWIM3, ZSWIM7, ZXDC, ZYG11A, ZYX, ZZEF1

Transcription factor: SPDEF (SAM pointed domain containing ETS transcription factor)
